# TECLISTAMAB-CQYV

Organism: Homo sapiens
Source: DGIdb

Targets (4):
- CD3D (CD3 delta subunit of T-cell receptor complex): binder; ChEMBL
- CD3E (CD3 epsilon subunit of T-cell receptor complex): binder; ChEMBL
- CD3G (CD3 gamma subunit of T-cell receptor complex): binder; ChEMBL
- TNFRSF17 (TNF receptor superfamily member 17): binder; ChEMBL
